microRNA set: DSEL
Species: Homo sapiens
Database: miEAA, NPInter mature

microRNAs (39):
hsa-miR-1321 hsa-miR-302a-3p hsa-miR-628-3p hsa-miR-186-3p hsa-miR-548e-3p hsa-miR-495-3p hsa-miR-494-3p hsa-miR-548f-3p hsa-miR-520e-3p hsa-miR-19a-3p hsa-miR-924 hsa-miR-888-3p hsa-miR-21-3p hsa-miR-216b-5p hsa-miR-624-3p hsa-miR-603 hsa-miR-4294 hsa-miR-4295 hsa-miR-466 hsa-miR-93-3p hsa-miR-582-3p hsa-miR-454-3p hsa-miR-130b-3p hsa-miR-548a-3p hsa-miR-19b-1-5p
hsa-miR-126-3p hsa-miR-513a-3p hsa-miR-5688 hsa-miR-301b-3p hsa-miR-301a-3p hsa-miR-3666 hsa-miR-491-3p hsa-miR-1184 hsa-miR-302b-3p hsa-miR-590-3p hsa-miR-29b-1-5p hsa-miR-130a-3p hsa-miR-107 hsa-miR-103a-2-5p
